microRNA set: Vps72
Species: Mus musculus
Database: miEAA, miRTarBase mature

microRNAs (5):
mmu-miR-3064-5p, mmu-miR-3085-3p, mmu-miR-3087-3p, mmu-miR-3470b, mmu-miR-466i-3p
